# NFIA-AS2

Organism: Homo sapiens
Source: Enrichr library lncHUB lncRNA Co-Expression
Set type: genes whose expression correlates most with the named gene across public RNA-seq samples
Resource: https://amp.pharm.mssm.edu/lnchub/

Genes (100):
- ADCY2 (adenylate cyclase 2)
- ADCY8 (adenylate cyclase 8)
- ADCYAP1R1 (ADCYAP receptor type I)
- ADORA3 (adenosine A3 receptor)
- AHCYL1 (adenosylhomocysteinase like 1)
- ASB3 (ankyrin repeat and SOCS box containing 3)
- ATP1B2 (ATPase Na+/K+ transporting subunit beta 2)
- B3GAT2 (beta-1,3-glucuronyltransferase 2)
- BAALC (BAALC binder of MAP3K1 and KLF4)
- CACNG7 (calcium voltage-gated channel auxiliary subunit gamma 7)
- CADM4 (cell adhesion molecule 4)
- CCDC163 (CCDC163 homolog)
- CERS1 (ceramide synthase 1)
- CLIP2 (CAP-Gly domain containing linker protein 2)
- CLIP3 (CAP-Gly domain containing linker protein 3)
- CNN3 (calponin 3)
- CTNND2 (catenin delta 2)
- DCLK2 (doublecortin like kinase 2)
- DENND2A (DENN domain containing 2A)
- DNAAF19 (dynein axonemal assembly factor 19)
- DNAJC18 (DnaJ heat shock protein family (Hsp40) member C18)
- DPYSL2 (dihydropyrimidinase like 2)
- DTNA (dystrobrevin alpha)
- FAM181B (family with sequence similarity 181 member B)
- FAM187A (family with sequence similarity 187 member A)
- FEZ1 (fasciculation and elongation protein zeta 1)
- FGF1 (fibroblast growth factor 1)
- FMN2 (formin 2)
- FRMD5 (FERM domain containing 5)
- FRMPD3 (FERM and PDZ domain containing 3)
- FYN (FYN proto-oncogene, Src family tyrosine kinase)
- GALNT15 (polypeptide N-acetylgalactosaminyltransferase 15)
- GDF1 (growth differentiation factor 1)
- GFAP (glial fibrillary acidic protein)
- GPM6A (glycoprotein M6A)
- GPM6B (glycoprotein M6B)
- GPRC5B (G protein-coupled receptor class C group 5 member B)
- HEPACAM (hepatic and glial cell adhesion molecule)
- HEPN1 (hepatocellular carcinoma, down-regulated 1)
- IL17D (interleukin 17D)
- IQCJ-SCHIP1 (IQCJ-SCHIP1 readthrough)
- JAM2 (junctional adhesion molecule 2)
- KCNN3 (potassium calcium-activated channel subfamily N member 3)
- KIF1B (kinesin family member 1B)
- LIX1 (limb and CNS expressed 1)
- METRN (meteorin, glial cell differentiation regulator)
- MIR9-1HG (MIR9-1 host gene)
- MLC1 (modulator of VRAC current 1)
- NDRG2 (NDRG family member 2)
- NIM1K (NIM1 serine/threonine protein kinase)
- NKAIN4 (sodium/potassium transporting ATPase interacting 4)
- NMB (neuromedin B)
- OGFRL1 (opioid growth factor receptor like 1)
- P2RY12 (purinergic receptor P2Y12)
- PCDHGA10 (protocadherin gamma subfamily A, 10)
- PCDHGA11 (protocadherin gamma subfamily A, 11)
- PCDHGA12 (protocadherin gamma subfamily A, 12)
- PCDHGA2 (protocadherin gamma subfamily A, 2)
- PCDHGA3 (protocadherin gamma subfamily A, 3)
- PCDHGA4 (protocadherin gamma subfamily A, 4)
- PCDHGA5 (protocadherin gamma subfamily A, 5)
- PCDHGA6 (protocadherin gamma subfamily A, 6)
- PCDHGA7 (protocadherin gamma subfamily A, 7)
- PCDHGA8 (protocadherin gamma subfamily A, 8)
- PCDHGB1 (protocadherin gamma subfamily B, 1)
- PCDHGB2 (protocadherin gamma subfamily B, 2)
- PCDHGB3 (protocadherin gamma subfamily B, 3)
- PCDHGB4 (protocadherin gamma subfamily B, 4)
- PCDHGB5 (protocadherin gamma subfamily B, 5)
- PCDHGB6 (protocadherin gamma subfamily B, 6)
- PEA15 (proliferation and apoptosis adaptor protein 15)
- PMP2 (peripheral myelin protein 2)
- POU3F2 (POU class 3 homeobox 2)
- POU3F4 (POU class 3 homeobox 4)
- PPP2R2B (protein phosphatase 2 regulatory subunit Bbeta)
- PSRC1 (proline and serine rich coiled-coil 1)
- QKI (QKI, KH domain containing RNA binding)
- RAB41 (RAB41, member RAS oncogene family)
- RFTN2 (raftlin family member 2)
- RFX4 (regulatory factor X4)
- RGMA (repulsive guidance molecule BMP co-receptor a)
- RND2 (Rho family GTPase 2)
- SALL2 (spalt like transcription factor 2)
- SCHIP1 (schwannomin interacting protein 1)
- SCRG1 (stimulator of chondrogenesis 1)
- SEPTIN7 (septin 7)
- SLC1A3 (solute carrier family 1 member 3)
- SLC25A53 (solute carrier family 25 member 53)
- SLCO1C1 (solute carrier organic anion transporter family member 1C1)
- SMOX (spermine oxidase)
- SNN (stannin)
- SYT11 (synaptotagmin 11)
- THRA (thyroid hormone receptor alpha)
- TMIGD3 (transmembrane and immunoglobulin domain containing 3)
- TRIM9 (tripartite motif containing 9)
- TSC22D4 (TSC22 domain family member 4)
- TTYH1 (tweety family member 1)
- TUBA1A (tubulin alpha 1a)
- TUBB2B (tubulin beta 2B class IIb)
- ZCCHC18 (zinc finger CCHC-type containing 18)
